Organism: Homo sapiens
Source: Probes & Drugs

Targets (19):
- G6PD (glucose-6-phosphate dehydrogenase): biochemical pActivity 4.98
- MPI (mannose phosphate isomerase): biochemical pActivity 5.16
- FFP: biochemical pActivity 5.5
- MEN1 (menin 1): biochemical pActivity 4.8
- FBXO3 (F-box protein 3): biochemical pActivity 4.65
- LMNA (lamin A/C): biochemical pActivity 4.7
- KAT2A (lysine acetyltransferase 2A): biochemical pActivity 5.09
- RTT109: biochemical pActivity 5.46
- ALDH1A1 (aldehyde dehydrogenase 1 family member A1): biochemical pActivity 5.6
- EP300 (EP300 lysine acetyltransferase): biochemical pActivity 5.7
- PHKA2 (phosphorylase kinase regulatory subunit alpha 2): biochemical pActivity 4.65
- APBA1 (amyloid beta precursor protein binding family A member 1): biochemical pActivity 5.85
- ALDOA (aldolase, fructose-bisphosphate A): biochemical pActivity 5.0
- NPSR1 (neuropeptide S receptor 1): biochemical pActivity 4.6
- RORC (RAR related orphan receptor C): biochemical pActivity 5.12
- CACNA1B (calcium voltage-gated channel subunit alpha1 B): biochemical pActivity 5.85
- KMT2A (lysine methyltransferase 2A): biochemical pActivity 4.8
- ALOX12 (arachidonate 12-lipoxygenase, 12S type): biochemical pActivity 4.5
- PKM (pyruvate kinase M1/2): biochemical pActivity 5.0

Compound: PD121083
